bronchiectasis
Xenopus laevis, Alliance of Genome Resources disease annotations

A bronchial disease that is a chronic inflammatory condition of one or more bronchi or bronchioles marked by dilatation and loss of elasticity of the walls resulting from damage to the airway wall leading to the formation of small sacs on the bronchial wall and impairment of cilia mobility in the lung. Inflammation of the bronchial wall increases mucus secretion which serves as a breeding ground for bacteria. Bronchiectasis is caused by repeated respiratory infections, immune deficiency disorders, hereditary disorders (cystic fibrosis or primary ciliary dyskinesia), mechanical factors (inhaled object or a lung tumor) or inhaling toxic substances.

Identifier: DOID:9563
Synonyms: bronchiectases; Polynesian bronchiectasis
Parent terms: is a bronchial disease
Child terms with annotated genes: Kartagener syndrome (3); bronchiectasis 1 (4); bronchiectasis 2 (2); bronchiectasis 3 (2)
Evidence codes: IEA electronic annotation

Associated genes (13):
- cftr.L (cystic fibrosis transmembrane conductance regulator L homeolog): implicated via orthology, IEA based on CFTR (Hsa)
- cftr.S (cystic fibrosis transmembrane conductance regulator S homeolog): implicated via orthology, IEA based on CFTR (Hsa)
- chit1.S (chitinase 1 (chitotriosidase) S homeolog): implicated via orthology, IEA based on CHIT1 (Hsa)
- gc.S (group-specific component (vitamin D binding protein) S homeolog): implicated via orthology, IEA based on GC (Hsa)
- il1b.L (interleukin 1 beta L homeolog): marker via orthology, IEA based on IL1B (Hsa)
- il1b.S (interleukin 1 beta S homeolog): marker via orthology, IEA based on IL1B (Hsa)
- mbl2.L (mannose binding lectin 2 L homeolog): marker via orthology, IEA based on MBL2 (Hsa)
- mmp9.2.L (matrix metallopeptidase 9 gene 2 L homeolog): marker via orthology, IEA based on MMP9 (Hsa)
- mmp9.2.S (matrix metallopeptidase 9 gene 2 S homeolog): marker via orthology, IEA based on MMP9 (Hsa)
- mmp9.S (matrix metallopeptidase 9 gene 1 S homeolog): marker via orthology, IEA based on MMP9 (Hsa)
- tnf.L (tumor necrosis factor L homeolog): marker via orthology, IEA based on TNF (Hsa)
- tnf.S (tumor necrosis factor S homeolog): marker via orthology, IEA based on TNF (Hsa)
- wfdc2.L (WAP four-disulfide core domain 2 L homeolog): implicated via orthology, IEA based on WFDC2 (Hsa)

Further genes annotated to more specific terms (8):
- scnn1b.L (sodium channel, non voltage gated 1 beta subunit L homeolog)
- scnn1g.L (sodium channel, non voltage gated 1 gamma subunit L homeolog)
- scnn1b.S (sodium channel, non voltage gated 1 beta subunit S homeolog)
- scnn1a.S (sodium channel, non voltage gated 1 alpha subunit S homeolog)
- dnah11.L (dynein axonemal heavy chain 11 L homeolog)
- dnah5.L (dynein axonemal heavy chain 5 L homeolog)
- scnn1g.S (sodium channel, non voltage gated 1 gamma subunit S homeolog)
- scnn1a.L (sodium channel, non voltage gated 1 alpha subunit L homeolog)
